Gene list: TG(18:3(6Z,9Z,12Z)/22:1(13Z)/20:3n6)
Species: Homo sapiens
Database: Harmonizome dataset HMDB Metabolites of Enzymes
Link: http://www.hmdb.ca/metabolites/HMDB53029
Set type: metabolite
Association: protein-metabolite associations by manual literature curation
Measurement: association by literature curation

Genes (34):
- PNLIPRP2 (pancreatic lipase related protein 2 (gene/pseudogene))
- LIPF (lipase F, gastric type)
- APOC3 (apolipoprotein C3)
- DGAT2 (diacylglycerol O-acyltransferase 2)
- LIPC (lipase C, hepatic type)
- MOGAT3 (monoacylglycerol O-acyltransferase 3)
- LIPA (lipase A, lysosomal acid type)
- CPT1B (carnitine palmitoyltransferase 1B)
- CEL (carboxyl ester lipase)
- PNPLA3 (patatin like domain 3, 1-acylglycerol-3-phosphate O-acyltransferase)
- LIPG (lipase G, endothelial type)
- APOE (apolipoprotein E)
- MTTP (microsomal triglyceride transfer protein)
- PNPLA4 (patatin like domain 4, phospholipase and triacylglycerol lipase)
- CPT1A (carnitine palmitoyltransferase 1A)
- MOGAT2 (monoacylglycerol O-acyltransferase 2)
- P4HB (prolyl 4-hydroxylase subunit beta)
- APOB (apolipoprotein B)
- CD36 (CD36 molecule (CD36 blood group))
- MGLL (monoglyceride lipase)
- CETP (cholesteryl ester transfer protein)
- CPT2 (carnitine palmitoyltransferase 2)
- LPL (lipoprotein lipase)
- SLC27A1 (solute carrier family 27 member 1)
- CES1 (carboxylesterase 1)
- MOGAT1 (monoacylglycerol O-acyltransferase 1)
- PNLIP (pancreatic lipase)
- LIPE (lipase E, hormone sensitive type)
- PNLIPRP1 (pancreatic lipase related protein 1)
- APOA5 (apolipoprotein A5)
- PLB1 (phospholipase B1)
- APOA4 (apolipoprotein A4)
- APOA1 (apolipoprotein A1)
- DGAT1 (diacylglycerol O-acyltransferase 1)
